Relations of Homo sapiens SCUBE3 in MSigDB transcription factor motif sets, through Pathway Commons

SCUBE3 has its expression controlled by ATP12A; CDC5L; ESRRA; FOXA1; FOXA2; FOXD3; FOXF2; FOXI1; FOXJ1; FOXJ2; FOXL1; FOXO1; FOXO3; FOXO4; GATA1; GATA3; GATA6; GTF3A; HSF1; IL10; IRF7; ITGAL; JUN; LEF1; LMO2.
SCUBE3 has its expression controlled by MAZ; MECOM; MEF2A; MEIS1; NFE2; NR3C1; OR5I1; PAX2; PAX4; POU2F1; POU3F2; REPIN1; SP3; SRF; STAT3; STAT5A; TCF3; TFCP2; TGIF1.